Organism: Mus musculus
Source: Alliance of Genome Resources disease annotations
Evidence codes: IEA electronic annotation

Associated genes (1):
- Guca1b (guanylate cyclase activator 1B): implicated via orthology, IEA based on GUCA1B (Hsa)

Disease: retinitis pigmentosa 48
A retinitis pigmentosa that has material basis in mutation in the GUCA1B gene on chromosome 6p21.1.
Identifier: DOID:0110382
Synonyms: RP48
Parent terms: is a retinitis pigmentosa
